negative regulation of protein serine/threonine kinase activity (GO:0071901)
Caenorhabditis elegans, WormEnrichr library GO Biological Process AutoRIF

Set type: genes linked to the term through PubMed papers that mention both

Genes (16):
age-1, let-60, daf-2, lin-15A, lin-45, lin-3, daf-7, daf-16, sax-1, sli-1, daf-8, sem-5, daf-14, lin-15B, unc-101, let-23
